# hexameric IgM immunoglobulin complex (GO:0071757)

Organism: Homo sapiens
Source: miEAA, GO Annotations indirect mature

microRNAs (1):
hsa-miR-155-5p
